Organism: Canis lupus familiaris
Source: Gene Ontology annotations
Aspect: biological process
Further genes annotated only to more specific terms: 655
Evidence codes: IBA biological aspect of ancestor; IEA electronic annotation

Genes annotated directly: involved in, IEA (98):
A0A8I3N6R7, A0A8I3PMR6, A0A8I3S2G2, ACAA2, ACAD8, ACAT2, ACSL4, AGMO, ANGPTL8, APOC2, ASAH1, ATF2, AWAT1, C19orf12, CYP24A1, CYP27C1, CYP4A11, CYP4A37, DAGLA, DAGLB, DEGS1, DEGS2, DGAT2, DHRS2, FA2H,
GDE1, GDPD1, GDPD2, GDPD3, GDPD4, GDPD5, GNPAT, GPAM, GPAT2, GPCPD1, HMGCL, HSD17B1, HSD17B10, LIPC, LIPG, LIPH, LIPI, LOC119873296, LPL, MGST2, MGST3, MOGAT1, MOGAT2, MOGAT3, MTLN,
NR1H2, NR1H3, OCRL, PDSS2, PLA1A, PLA2G15, PLA2G1B, PLA2G6, PLB1, PLCB1, PLCB2, PLCB3, PLCB4, PLCD1, PLCD3, PLCD4, PLCE1, PLCG1, PLCG2, PLCH1, PLCH2, PLCL1, PLCL2, PLCXD1, PLCXD3,
PLCZ1, PLIN1, PNLIPRP1, PNLIPRP3, PNPLA1, PNPLA2, PNPLA3, PNPLA4, PNPLA5, PNPLA6, PNPLA7, PNPLA8, PTGES2, RDH8, SCD5, SGPL1, SRD5A1, SRD5A2, SRD5A3, TECR, TECRL, THEM5, TMEM43

Genes annotated directly: involved in, IEA; IBA (8):
- LIPN (lipase family member N)
- FADS2 (fatty acid desaturase 2)
- LIPJ (lipase family member J)
- SFTPB (surfactant protein B)
- FADS3 (fatty acid desaturase 3)
- PSAP (prosaposin)
- FADS1 (fatty acid desaturase 1)
- FADS6 (fatty acid desaturase 6)

Genes annotated directly: involved in, IBA (6):
- FAM135B (family with sequence similarity 135 member B)
- LIPM (lipase family member M)
- LIPF (lipase F, gastric type)
- ABHD15 (abhydrolase domain containing 15)
- FAM135A (family with sequence similarity 135 member A)
- LIPK (lipase family member K)

Genes annotated directly: involved in, IBA; IEA (5):
- APOD (apolipoprotein D)
- AWAT2 (acyl-CoA wax alcohol acyltransferase 2)
- ENPP6 (ectonucleotide pyrophosphatase/phosphodiesterase 6)
- LEP (leptin)
- PM20D1 (peptidase M20 domain containing 1)

GO term: lipid metabolic process
The chemical reactions and pathways involving lipids, compounds soluble in an organic solvent but not, or sparingly, in an aqueous solvent. Includes fatty acids; neutral fats, other fatty-acid esters, and soaps; long-chain (fatty) alcohols and waxes; sphingoids and other long-chain bases; glycolipids, phospholipids and sphingolipids; and carotenes, polyprenols, sterols, terpenes and other isoprenoids.
Identifier: GO:0006629
Synonyms: lipid metabolism
Parent terms: is a primary metabolic process
Child terms with annotated genes: fatty acid metabolic process (211); neutral lipid metabolic process (55); phospholipid metabolic process (276); sphingolipid metabolic process (108); isoprenoid metabolic process (70); steroid metabolic process (120); lipid biosynthetic process (363); lipid catabolic process (197); lipid modification (120); ether lipid metabolic process (10); glycerolipid metabolic process (261); fatty acid derivative metabolic process (42); liposaccharide metabolic process (77)
